# PMC2778230__F3

Organism: Homo sapiens
Source: Harmonizome dataset PFOCR Pathway Figure Associations 2024
Set type: pathway
Association: protein-pathway associations extracted from figures in published literature
Measurement: association by literature curation

Apoptotic signaling in aging muscles (Pathway Figure Optical Character Recognition, )

Genes (8):
- BID (BH3 interacting domain death agonist)
- ENDOG (endonuclease G)
- APAF1 (apoptotic peptidase activating factor 1)
- XIAP (X-linked inhibitor of apoptosis)
- ID2 (inhibitor of DNA binding 2)
- BAX (BCL2 associated X, apoptosis regulator)
- FADD (Fas associated via death domain)
- TRADD (TNFRSF1A associated via death domain)

Study: PMC2778230
Link: https://pfocr.wikipathways.org/figures/PMC2778230__F3.html
